Gene list: Norovirus Hu/GII.4/Ohio/684/USA full_polyprotein 1..1699
Species: Homo sapiens
Database: Enrichr library Virus-Host PPI P-HIPSTer 2020
Set type: human proteins that interact, or are predicted to interact, with a virus or viral protein
Resource: http://phipster.org/

Genes (50):
- ABL1 (ABL proto-oncogene 1, non-receptor tyrosine kinase)
- APP (amyloid beta precursor protein)
- ATM (ATM serine/threonine kinase)
- BAG3 (BAG cochaperone 3)
- BRCA1 (BRCA1 DNA repair associated)
- CBX5 (chromobox 5)
- CD8A (CD8 subunit alpha)
- CDK2 (cyclin dependent kinase 2)
- CTNNB1 (catenin beta 1)
- CUL1 (cullin 1)
- CUL3 (cullin 3)
- DIAPH1 (diaphanous related formin 1)
- EGFR (epidermal growth factor receptor)
- ELAVL1 (ELAV like RNA binding protein 1)
- EP300 (EP300 lysine acetyltransferase)
- ESR1 (estrogen receptor 1)
- EVL (Enah/Vasp-like)
- EZR (ezrin)
- F2 (coagulation factor II, thrombin)
- FASLG (Fas ligand)
- FN1 (fibronectin 1)
- GRB2 (growth factor receptor bound protein 2)
- HSP90AA1 (heat shock protein 90 alpha family class A member 1)
- HSP90AB1 (heat shock protein 90 alpha family class B member 1)
- LILRB1 (leukocyte immunoglobulin like receptor B1)
- MSN (moesin)
- NPM1 (nucleophosmin 1)
- SFN (stratifin)
- SQSTM1 (sequestosome 1)
- SRC (SRC proto-oncogene, non-receptor tyrosine kinase)
- SRPK2 (SRSF protein kinase 2)
- STAT1 (signal transducer and activator of transcription 1)
- STAT3 (signal transducer and activator of transcription 3)
- SUMO2 (small ubiquitin like modifier 2)
- TAP2 (transporter 2, ATP binding cassette subfamily B member)
- TARS1 (threonyl-tRNA synthetase 1)
- TERF1 (telomeric repeat binding factor 1)
- TERF2 (telomeric repeat binding factor 2)
- TP53 (tumor protein p53)
- TRAF2 (TNF receptor associated factor 2)
- TRIB3 (tribbles pseudokinase 3)
- VARS1 (valyl-tRNA synthetase 1)
- VCAM1 (vascular cell adhesion molecule 1)
- VCP (valosin containing protein)
- YWHAB (tyrosine 3-monooxygenase/tryptophan 5-monooxygenase activation protein beta)
- YWHAE (tyrosine 3-monooxygenase/tryptophan 5-monooxygenase activation protein epsilon)
- YWHAG (tyrosine 3-monooxygenase/tryptophan 5-monooxygenase activation protein gamma)
- YWHAH (tyrosine 3-monooxygenase/tryptophan 5-monooxygenase activation protein eta)
- YWHAQ (tyrosine 3-monooxygenase/tryptophan 5-monooxygenase activation protein theta)
- YWHAZ (tyrosine 3-monooxygenase/tryptophan 5-monooxygenase activation protein zeta)
